microRNA set: SIPA1L1
Species: Homo sapiens
Database: miEAA, miRTarBase mature

microRNAs (11):
- hsa-miR-181a-5p
- hsa-miR-181b-5p
- hsa-miR-181c-5p
- hsa-miR-181d-5p
- hsa-miR-4434
- hsa-miR-4516
- hsa-miR-4531
- hsa-miR-539-5p
- hsa-miR-5581-3p
- hsa-miR-5703
- hsa-miR-92a-3p
